Organism: Homo sapiens
Source: Enrichr library PFOCR Pathways 2023
Set type: genes read from a pathway figure of a published paper
Resource: https://pfocr.wikipathways.org/

Genes (10):
- ATM (ATM serine/threonine kinase)
- ATR (ATR checkpoint kinase)
- FGF13 (fibroblast growth factor 13)
- MDC1 (mediator of DNA damage checkpoint 1)
- NEK2 (NIMA related kinase 2)
- NGF (nerve growth factor)
- NGFR (nerve growth factor receptor)
- PRKDC (protein kinase, DNA-activated, catalytic subunit)
- RAD51AP1 (RAD51 associated protein 1)
- TOP2A (DNA topoisomerase II alpha)

Gene list: PMC5294251 F7
Study: PMC5294251
